GO term: complement activation, classical pathway
Species: Macaca mulatta
Database: Gene Ontology annotations
Description: Any process involved in the activation of any of the steps of the classical pathway of the complement cascade which allows for the direct killing of microbes, the disposal of immune complexes, and the regulation of other immune processes.
Identifier: GO:0006958
Synonyms: complement cascade, classical pathway
Parent terms: is a complement activation; part of humoral immune response mediated by circulating immunoglobulin
Aspect: biological process
Evidence codes: IBA biological aspect of ancestor; IEA electronic annotation

Genes annotated directly (2):
- C1QC (complement C1q C chain): involved in, IBA; IEA
- C1S (complement C1s): involved in, IEA

Genes annotated directly: involved in, IBA (8):
- A0A5F7ZNN1
- A0A5F8AD54
- A0A5F8ADS5
- C1QB (complement C1q B chain)
- C5 (complement C5)
- F7HL06
- H9H2V9
- H9H4Y2
